RP13-270P17.1
Homo sapiens, miEAA, NPInter mature

microRNAs (5):
- hsa-miR-493-5p
- hsa-miR-30b-3p
- hsa-miR-30d-3p
- hsa-miR-30e-3p
- hsa-miR-299-3p
